Relations of Homo sapiens GPATCH4 in curated interaction databases, through Pathway Commons

GPATCH4 interacts with ABT1 (BioGRID) [PMID 33961781]; ADARB2 (BioGRID) [PMID 24778252]; APEX1 (BioGRID) [PMID 28986522, 34079125]; ARL16 (BioGRID) [PMID 35844135]; ARL4D (BioGRID) [PMID 35844135]; AURKAIP1 (IntAct/BioGRID) [PMID 29568061]; BBX (IntAct/BioGRID) [PMID 28514442, 33961781]; BCOR (IntAct/BioGRID) [PMID 27505670]; BRD2 (BioGRID) [PMID 31753913]; BRD4 (BioGRID) [PMID 31753913]; BRD7 (BioGRID) [PMID 30940648]; BRIX1 (IntAct/BioGRID) [PMID 28514442, 33961781]; BUD13 (IntAct/BioGRID) [PMID 28514442]; CBX3 (BioGRID) [PMID 34079125]; CCDC137 (IntAct/BioGRID) [PMID 28514442, 33961781]; CEBPZ (IntAct/BioGRID) [PMID 28514442, 33961781]; CENPA (BioGRID) [PMID 34079125]; CEP70 (IntAct/BioGRID) [PMID 25416956, 32296183]; CFTR (IntAct) [PMID 36012204]; CHD3 (BioGRID) [PMID 28977666]; CHEK2 (IntAct/BioGRID) [PMID 34591612]; CIT (BioGRID) [PMID 31586073]; COIL (BioGRID) [PMID 34079125]; CRKL (BioGRID) [PMID 24981860]; CUL1 (IntAct/BioGRID) [PMID 21145461].
GPATCH4 interacts with CUL3 (IntAct/BioGRID) [PMID 21145461]; DAXX (BioGRID) [PMID 33961781]; DDAH2 (BioGRID) [PMID 33961781]; DDRGK1 (BioGRID) [PMID 32807901]; DDX21 (IntAct/BioGRID) [PMID 28514442, 33961781]; DDX23 (BioGRID) [PMID 34079125]; DDX24 (IntAct/BioGRID) [PMID 28514442, 33961781]; DDX27 (IntAct/BioGRID) [PMID 28514442, 33961781]; DDX31 (IntAct/BioGRID) [PMID 28514442, 33961781]; DDX52 (IntAct/BioGRID) [PMID 28514442]; DDX56 (IntAct/BioGRID) [PMID 28514442, 33961781]; DGCR8 (BioGRID) [PMID 33961781]; DHX30 (IntAct/BioGRID) [PMID 28514442]; DHX40 (BioGRID) [PMID 34079125]; DHX8 (BioGRID) [PMID 34079125]; DKC1 (IntAct/BioGRID) [PMID 28514442]; DLST (IntAct) [PMID 29128334]; DOT1L (BioGRID) [PMID 35850772]; EBNA1BP2 (IntAct/BioGRID) [PMID 28514442, 33961781]; ECT2 (BioGRID) [PMID 31586073]; EFTUD2 (BioGRID) [PMID 28515276]; EIF6 (BioGRID) [PMID 34079125]; EPHA1 (IntAct/BioGRID) [PMID 35384245]; ESR1 (IntAct/BioGRID) [PMID 31527615]; ESR2 (BioGRID) [PMID 29509190].
GPATCH4 interacts with FBL (IntAct/BioGRID) [PMID 26186194, 29568061, 34079125]; FBXW7 (BioGRID) [PMID 33658012]; FCF1 (IntAct/BioGRID) [PMID 28514442]; FGFBP1 (BioGRID) [PMID 33961781]; FOXA1 (BioGRID) [PMID 27926873]; FTSJ3 (IntAct/BioGRID) [PMID 28514442, 33961781]; FYTTD1 (BioGRID) [PMID 33961781]; GAR1 (IntAct/BioGRID) [PMID 28514442]; GLYR1 (IntAct/BioGRID) [PMID 28514442]; GNL2 (IntAct/BioGRID) [PMID 28514442, 33961781]; GRSF1 (BioGRID) [PMID 32877691]; GTPBP4 (IntAct/BioGRID) [PMID 28514442, 33961781]; GZF1 (IntAct/BioGRID) [PMID 28514442, 33961781]; H1-1 (BioGRID) [PMID 33961781]; H1-7 (BioGRID) [PMID 33961781]; H2AC11 (BioGRID) [PMID 33961781]; H2AC13 (BioGRID) [PMID 33961781]; H2AC15 (BioGRID) [PMID 33961781]; H2AC16 (BioGRID) [PMID 33961781]; H2AC17 (BioGRID) [PMID 33961781]; H2AC21 (IntAct/BioGRID) [PMID 28514442]; H2BC10 (BioGRID) [PMID 34079125]; H2BC4 (BioGRID) [PMID 34079125]; H2BC6 (BioGRID) [PMID 34079125]; H2BC7 (BioGRID) [PMID 34079125].
GPATCH4 interacts with H2BC8 (BioGRID) [PMID 34079125]; H3C1 (BioGRID) [PMID 34079125, 36089195]; H3C10 (BioGRID) [PMID 34079125, 36089195]; H3C11 (BioGRID) [PMID 34079125, 36089195]; H3C12 (BioGRID) [PMID 34079125, 36089195]; H3C2 (BioGRID) [PMID 34079125, 36089195]; H3C3 (BioGRID) [PMID 34079125, 36089195]; H3C4 (BioGRID) [PMID 34079125, 36089195]; H3C6 (BioGRID) [PMID 34079125, 36089195]; H3C7 (BioGRID) [PMID 34079125, 36089195]; H3C8 (BioGRID) [PMID 34079125, 36089195]; H4C1 (BioGRID) [PMID 30804502]; H4C11 (BioGRID) [PMID 30804502]; H4C12 (BioGRID) [PMID 30804502]; H4C13 (BioGRID) [PMID 30804502]; H4C14 (BioGRID) [PMID 30804502]; H4C15 (BioGRID) [PMID 30804502]; H4C16 (BioGRID) [PMID 30804502]; H4C2 (BioGRID) [PMID 30804502]; H4C3 (BioGRID) [PMID 30804502]; H4C4 (BioGRID) [PMID 30804502]; H4C5 (BioGRID) [PMID 30804502]; H4C6 (BioGRID) [PMID 30804502]; H4C8 (BioGRID) [PMID 30804502]; H4C9 (BioGRID) [PMID 30804502].
GPATCH4 interacts with HDLBP (BioGRID) [PMID 36244648]; HERC5 (IntAct/BioGRID) [PMID 28514442, 33961781]; HP1BP3 (BioGRID) [PMID 33961781]; IFI16 (BioGRID) [PMID 31665637]; KASH5 (IntAct/BioGRID) [PMID 25416956, 32296183]; KIF14 (BioGRID) [PMID 31586073]; KLF16 (IntAct/BioGRID) [PMID 35140242]; KLF8 (IntAct/BioGRID) [PMID 35140242]; KLF9 (IntAct/BioGRID) [PMID 35140242]; LMNA (BioGRID) [PMID 34079125]; LRPAP1 (BioGRID) [PMID 24981860]; LYAR (BioGRID) [PMID 33961781]; MAGEB2 (BioGRID) [PMID 33961781]; MAK16 (IntAct/BioGRID) [PMID 28514442, 33961781]; MEN1 (BioGRID) [PMID 35850772]; MFAP1 (BioGRID) [PMID 24981860]; MKI67 (IntAct/BioGRID) [PMID 26949251]; MNDA (IntAct/BioGRID) [PMID 25665578]; MYB (IntAct/BioGRID) [PMID 35140242]; MYBBP1A (IntAct/BioGRID) [PMID 28514442, 33961781]; MYC (BioGRID) [PMID 29467282, 35013218]; MYCN (BioGRID) [PMID 35013218]; MYEF2 (IntAct/BioGRID) [PMID 28514442]; NAA40 (BioGRID) [PMID 33916271]; NAT10 (IntAct/BioGRID) [PMID 28514442].
GPATCH4 interacts with NEIL3 (IntAct/BioGRID) [PMID 26496610]; NEPRO (IntAct/BioGRID) [PMID 28514442, 33961781]; NES (BioGRID) [PMID 26496610]; NGDN (IntAct/BioGRID) [PMID 28514442, 33961781]; NHLH1 (IntAct/BioGRID) [PMID 35140242]; NIFK (BioGRID) [PMID 33961781, 34079125]; NLE1 (IntAct/BioGRID) [PMID 28514442, 33961781, 37689310]; NLRP3 (IntAct/BioGRID) [PMID 26496610]; NMNAT1 (IntAct/BioGRID) [PMID 28514442, 33961781]; NOC3L (IntAct/BioGRID) [PMID 28514442, 33961781]; NOC4L (IntAct/BioGRID) [PMID 28514442, 33961781]; NOL12 (IntAct/BioGRID) [PMID 28514442, 33961781]; NOP14 (IntAct/BioGRID) [PMID 28514442, 33961781]; NOP2 (IntAct/BioGRID) [PMID 28514442]; NOP56 (IntAct/BioGRID) [PMID 28514442, 34079125]; NPM1 (BioGRID) [PMID 26186194, 35271311]; NR2C2 (BioGRID) [PMID 30463901]; NSA2 (IntAct/BioGRID) [PMID 28514442]; NSD2 (IntAct/BioGRID) [PMID 28514442]; NTRK1 (BioGRID) [PMID 25921289]; NUFIP1 (IntAct/BioGRID) [PMID 28514442, 33961781]; NUP43 (BioGRID) [PMID 37689310]; NUP50 (BioGRID) [PMID 34079125]; NVL (IntAct/BioGRID) [PMID 28514442, 33961781]; OAZ1 (IntAct/BioGRID) [PMID 26496610].
GPATCH4 interacts with OGT (BioGRID) [PMID 32994395]; PARP1 (BioGRID) [PMID 34079125]; PAXIP1 (BioGRID) [PMID 22990118]; PCDHB15 (IntAct/BioGRID) [PMID 26496610]; PHB1 (BioGRID) [PMID 27025967]; POLR1E (BioGRID) [PMID 34079125]; POLR1G (BioGRID) [PMID 34079125]; POP1 (IntAct/BioGRID) [PMID 28514442]; PPAN (IntAct/BioGRID) [PMID 28514442]; PRDM15 (BioGRID) [PMID 33961781]; PRKN (BioGRID) [PMID 35256949]; PRPF38A (BioGRID) [PMID 24981860]; PRR11 (BioGRID) [PMID 26186194]; PUM3 (IntAct/BioGRID) [PMID 28514442, 33961781]; PWP2 (IntAct/BioGRID) [PMID 28514442, 33961781]; RAF1 (BioGRID) [PMID 36244648]; RARA (BioGRID) [PMID 26186194, 35271311]; RBM19 (IntAct/BioGRID) [PMID 28514442, 33961781]; RBM28 (IntAct/BioGRID) [PMID 28514442, 33961781]; RBM34 (IntAct/BioGRID) [PMID 28514442]; RBM4B (BioGRID) [PMID 33961781]; RBMX2 (IntAct/BioGRID) [PMID 28514442, 33961781]; RC3H1 (BioGRID) [PMID 30209976]; RC3H2 (BioGRID) [PMID 30209976]; RNF113A (BioGRID) [PMID 35819319].
GPATCH4 interacts with RNF151 (BioGRID) [PMID 33961781]; RNF2 (BioGRID) [PMID 24457600]; RPF2 (IntAct/BioGRID) [PMID 28514442, 33961781]; RPL10 (BioGRID) [PMID 33961781]; RPL10A (IntAct/BioGRID) [PMID 28514442]; RPL11 (BioGRID) [PMID 33961781]; RPL13 (BioGRID) [PMID 33961781]; RPL14 (BioGRID) [PMID 33961781]; RPL15 (IntAct/BioGRID) [PMID 28514442, 33961781]; RPL18A (BioGRID) [PMID 33961781]; RPL26L1 (IntAct/BioGRID) [PMID 28514442, 33961781]; RPL3 (BioGRID) [PMID 33961781]; RPL30 (IntAct/BioGRID) [PMID 28514442]; RPL31 (BioGRID) [PMID 33961781, 34079125]; RPL32 (IntAct/BioGRID) [PMID 28514442]; RPL35 (BioGRID) [PMID 33961781]; RPL36 (IntAct/BioGRID) [PMID 28514442]; RPL37A (IntAct/BioGRID) [PMID 28514442]; RPL4 (IntAct/BioGRID) [PMID 28514442, 33961781]; RPL7A (IntAct/BioGRID) [PMID 28514442, 33961781]; RPL7L1 (IntAct/BioGRID) [PMID 28514442]; RPLP0 (BioGRID) [PMID 33961781]; RPS24 (BioGRID) [PMID 34079125]; RPS3A (IntAct/BioGRID) [PMID 28514442]; RPS6 (IntAct/BioGRID) [PMID 29568061, 33961781, 34079125].
GPATCH4 interacts with RPS8 (IntAct/BioGRID) [PMID 28514442, 33961781]; RPSA2 (BioGRID) [PMID 33961781]; RRP12 (IntAct/BioGRID) [PMID 28514442, 33961781]; RRP1B (IntAct) [PMID 20926688]; RRP8 (IntAct/BioGRID) [PMID 28514442, 33961781]; RRP9 (BioGRID) [PMID 33961781]; RRS1 (IntAct/BioGRID) [PMID 28514442, 33961781]; RSL1D1 (BioGRID) [PMID 33961781]; SAMHD1 (IntAct/BioGRID) [PMID 26496610]; SCARNA22 (BioGRID) [PMID 22751105]; SLC16A11 (IntAct) [PMID 28666119]; SLX4 (IntAct) [PMID 19596235]; SNRNP40 (BioGRID) [PMID 37689310]; SNRNP70 (BioGRID) [PMID 29802200]; SP100 (IntAct/BioGRID) [PMID 24981860]; SPTY2D1 (IntAct/BioGRID) [PMID 28514442, 33961781]; SRPK2 (IntAct/BioGRID) [PMID 32707033]; SRSF1 (BioGRID) [PMID 33961781]; STAU1 (IntAct/BioGRID) [PMID 28514442, 29395067, 30948266, 33961781, 36232890]; STAU2 (IntAct/BioGRID) [PMID 28514442]; SURF6 (IntAct/BioGRID) [PMID 28514442, 33961781]; TARBP2 (BioGRID) [PMID 24778252]; TAX1BP1 (BioGRID) [PMID 33545068]; TENT4B (BioGRID) [PMID 26496610]; TERF2IP (BioGRID) [PMID 34079125].
GPATCH4 interacts with TIPARP (BioGRID) [PMID 35439318]; TOP2B (IntAct/BioGRID) [PMID 28514442]; TRIM67 (BioGRID) [PMID 36215168]; TRIP4 (BioGRID) [PMID 27684187]; TTF1 (IntAct/BioGRID) [PMID 28514442, 33961781]; USP53 (BioGRID) [PMID 35654790]; UTP23 (IntAct/BioGRID) [PMID 28514442]; UTP4 (BioGRID) [PMID 34079125]; WWP2 (BioGRID) [PMID 31048545]; ZBTB2 (BioGRID) [PMID 33301849]; ZC3H10 (BioGRID) [PMID 33961781]; ZC3H18 (BioGRID) [PMID 29298432]; ZC3HAV1 (IntAct/BioGRID) [PMID 28514442, 33961781]; ZCCHC9 (IntAct/BioGRID) [PMID 28514442]; ZFP62 (IntAct/BioGRID) [PMID 28514442, 33961781]; ZNF330 (BioGRID) [PMID 34079125]; ZNF354A (IntAct/BioGRID) [PMID 28514442, 33961781]; ZNF512 (IntAct/BioGRID) [PMID 28514442, 33961781]; ZNF624 (IntAct/BioGRID) [PMID 28514442, 33961781]; ZNF668 (IntAct/BioGRID) [PMID 28514442, 33961781]; ZNF701 (IntAct/BioGRID) [PMID 28514442, 33961781]; ZNF771 (IntAct/BioGRID) [PMID 28514442]; ZNF845 (IntAct/BioGRID) [PMID 28514442, 33961781]; ZNF92 (IntAct/BioGRID) [PMID 28514442, 33961781]; ZRANB1 (BioGRID) [PMID 35944360].